15520187-Table2b
Homo sapiens, Harmonizome dataset GeneSigDB Published Gene Signatures

Study: PMID:15520187
Link: http://genesigdb.org/genesigdb/signaturedetail.jsp?signatureId=15520187-Table2b
Set type: PubMedID
Association: gene-PubMedID associations by PubMedID of publication reporting gene signature
Measurement: association by data aggregation

Genes (19):
ANGPTL4, FGFR3, GJA1, ID4, IL18, JUP, LIPC, NCOA3, NNMT, NR2F1, PDGFC, PLCB4, PRKACB, PRSS23, RGS2, SEMA3C, SH3BP4, TNFAIP6, UPP1
